doxazosin
Homo sapiens, Harmonizome dataset GeneRIF Biological Term Annotations

A member of the class of quinazolines that is quinazoline substituted by an amino group at position 4, methoxy groups at positions 6 and 7 and a piperazin-1-yl group at position 2 which in turn is substituted by a 2,3-dihydro-1,4-benzodioxin-2-ylcarbonyl group at position 4. An antihypertensive agent, it is used in the treatment of high blood pressure. (Chemical Entities of Biological Interest Ontology, CHEBI_4708)

Set type: biological term
Association: gene-biological term associations from literature-supported statements describing functions of genes
Measurement: association by literature curation

Genes (9):
ABCA1, ADRA1A, CFLAR, CYBA, HSPB1, KCNH2, SERPINB5, SERPINE1, TFAP2A
